Relations of Homo sapiens GPT2 in curated interaction databases, through Pathway Commons

GPT2 interacts with ADSL (BioGRID) [PMID 26344197]; AHCY (BioGRID) [PMID 26344197]; AKT1 (BioGRID) [PMID 34941261]; APP (BioGRID) [PMID 21832049]; BABAM1 (IntAct/BioGRID) [PMID 19615732]; BCAR1 (BioGRID) [PMID 33001583]; BTRC (BioGRID) [PMID 33961781]; CFL1 (BioGRID) [PMID 26344197]; CLPP (BioGRID) [PMID 31056398, 32628020]; CLPX (BioGRID) [PMID 33961781]; CPT2 (BioGRID) [PMID 33961781]; CUL3 (IntAct/BioGRID) [PMID 21145461]; CUL4A (BioGRID) [PMID 32235678]; DDX39B (BioGRID) [PMID 27684187]; FBXW11 (BioGRID) [PMID 33961781]; GOT1 (BioGRID) [PMID 26344197]; GPD1L (BioGRID) [PMID 26344197]; GPHA2 (IntAct/BioGRID) [PMID 26186194, 28514442, 33961781]; GPT (BioGRID) [PMID 33961781]; HDDC3 (BioGRID) [PMID 35831314]; HNRNPH1 (BioGRID) [PMID 26760575]; HNRNPL (BioGRID) [PMID 28611215]; IMMP2L (IntAct/BioGRID) [PMID 31617661]; KYAT3 (BioGRID) [PMID 26344197]; OGT (BioGRID) [PMID 32994395].
GPT2 interacts with PLA2G10 (IntAct/BioGRID) [PMID 28514442, 33961781]; PLEKHA4 (BioGRID) [PMID 31091453]; PRNP (BioGRID) [PMID 36543142]; SIRT4 (IntAct) [PMID 25525879]; SLC10A6 (IntAct/BioGRID) [PMID 30021884]; SOD2 (BioGRID) [PMID 26344197]; THEM4 (IntAct/BioGRID) [PMID 28514442, 33961781]; THEM5 (BioGRID) [PMID 33961781]; TRIM67 (BioGRID) [PMID 36215168]; UQCRFS1 (BioGRID) [PMID 33961781]; USP20 (IntAct/BioGRID) [PMID 19615732]; ZRANB1 (BioGRID) [PMID 35944360].